GOBP_BEHAVIORAL_RESPONSE_TO_COCAINE
Homo sapiens, MSigDB 2026.2.Hs, GO biological process

behavioral response to cocaine

Exact source: GO:0048148

Members (11):
CARTPT, DRD2, DRD3, DRD4, FADD, FOSB, HTR2A, MAPRE3, OPRK1, SLC6A4, SNCA
